Set: ighd
Organism: Homo sapiens
Source: Harmonizome dataset GeneRIF Biological Term Annotations
Set type: biological term
Association: gene-biological term associations from literature-supported statements describing functions of genes
Measurement: association by literature curation
immunoglobulin heavy constant delta.  (NCBI Entrez Gene Database, 3495)

Genes (7):
GH1 GHRH GHRHR IGF1 IGFBP3 IGH IGHD
